Organism: Homo sapiens
Source: DisGeNET, all sources
Class: Disease or Syndrome

Score 0.3 or more (2):
- PRKCG (protein kinase C gamma)
- SPTBN2 (spectrin beta, non-erythrocytic 2)

Score below 0.1, mostly text-mined (5):
HSPA4, CA8, HSP90AA1, ITPR1, APTX

Disease: Spinocerebellar ataxia 14
UMLS: C1854369
